branched-chain amino acid metabolic process
Candidozyma auris, Gene Ontology annotations

The chemical reactions and pathways involving amino acids containing a branched carbon skeleton, comprising isoleucine, leucine and valine.

Identifier: GO:0009081
Synonyms: branched chain family amino acid metabolism
Parent terms: is a amino acid metabolic process; is a carboxylic acid metabolic process
Child terms with annotated genes: L-leucine metabolic process (5); branched-chain amino acid biosynthetic process (12)
Aspect: biological process
Evidence codes: IEA electronic annotation

Genes annotated directly (2):
- B9J08_002453: acts upstream of or within, IEA
- CJI97_001997: acts upstream of or within, IEA

Further genes annotated to more specific terms (11):
B9J08_000013, B9J08_002629, CJI97_000020, CJI97_000230, CJI97_001329, CJI97_002682, CJI97_003178, CJI97_003514, CJI97_003721, CJI97_004523, CJI97_004671
